Elevated expression in Hepatic stellate cells (cell type)
Homo sapiens, Human Protein Atlas

Genes (365):
- MSC: (cell type enhanced, 32.3 nCPM)
- CCBE1: (cell type enhanced, 245.3 nCPM)
- ITGA11: (cell type enhanced, 77.5 nCPM)
- AXL: (cell type enhanced, 245.3 nCPM)
- COL5A2: (cell type enhanced, 626.1 nCPM)
- C1QTNF1 (C1q and TNF related 1): (cell type enhanced, 154.9 nCPM)
- CCN4: (cell type enhanced, 38.7 nCPM)
- FIBIN: (cell type enhanced, 109.7 nCPM)
- MMP2: (cell type enhanced, 135.6 nCPM)
- CKLF-CMTM1: (cell type enhanced, 6.5 nCPM)
- ADAMTS13: (cell type enhanced, 6.5 nCPM)
- ADAMTS12: (cell type enhanced, 129.1 nCPM)
- TMEM204 (transmembrane protein 204): (cell type enhanced, 83.9 nCPM)
- FCRLB: (cell type enhanced, 6.5 nCPM)
- DOK1: (cell type enhanced, 32.3 nCPM)
- ANXA6: (cell type enhanced, 309.8 nCPM)
- GDF2: (cell type enriched, 19.4 nCPM)
- LMOD1: (cell type enhanced, 193.6 nCPM)
- MMP19 (matrix metallopeptidase 19): (cell type enhanced, 129.1 nCPM)
- LCT: (cell type enhanced, 6.5 nCPM)
- HSPA2: (cell type enhanced, 193.6 nCPM)
- HAND2: (cell type enhanced, 77.5 nCPM)
- KCNE4: (cell type enhanced, 103.3 nCPM)
- ARSI: (cell type enhanced, 25.8 nCPM)
- CRISPLD2: (cell type enhanced, 722.9 nCPM)
- SCARF2: (cell type enhanced, 19.4 nCPM)
- FOXC2: (cell type enhanced, 12.9 nCPM)
- GLRA1: (cell type enhanced, 25.8 nCPM)
- AWAT1: (cell type enhanced, 19.4 nCPM)
- SERPINH1: (cell type enhanced, 445.4 nCPM)
- CSRP1: (cell type enhanced, 438.9 nCPM)
- ADAM33: (cell type enhanced, 38.7 nCPM)
- LTC4S: (cell type enhanced, 51.6 nCPM)
- SEPTIN11: (cell type enhanced, 387.3 nCPM)
- EHD2: (cell type enhanced, 135.6 nCPM)
- NPR1: (cell type enhanced, 32.3 nCPM)
- COL1A1: (cell type enhanced, 6616.2 nCPM)
- GRIN2D: (cell type enhanced, 12.9 nCPM)
- FOXF1: (group enriched, 38.7 nCPM)
- GJA4 (gap junction protein alpha 4): (cell type enhanced, 38.7 nCPM)
- COL6A2: (group enriched, 916.6 nCPM)
- ZNF485: (cell type enhanced, 12.9 nCPM)
- GFRAL: (cell type enhanced, 6.5 nCPM)
- FAM163B: (cell type enhanced, 25.8 nCPM)
- MYL9: (cell type enhanced, 2013.9 nCPM)
- GPC6: (cell type enhanced, 787.5 nCPM)
- FKBP7: (cell type enhanced, 58.1 nCPM)
- CLEC11A: (cell type enhanced, 161.4 nCPM)
- TGFB3: (cell type enhanced, 64.5 nCPM)
- GPX3: (cell type enhanced, 1006.9 nCPM)
- POGLUT2: (cell type enhanced, 19.4 nCPM)
- TMEM132E (transmembrane protein 132E): (cell type enhanced, 6.5 nCPM)
- FLNA: (cell type enhanced, 451.8 nCPM)
- GIPC3: (group enriched, 12.9 nCPM)
- ADM5: (cell type enhanced, 6.5 nCPM)
- LRRC17: (cell type enhanced, 71.0 nCPM)
- NT5C1A: (cell type enhanced, 6.5 nCPM)
- FOXS1: (group enriched, 19.4 nCPM)
- ZFP69B: (cell type enhanced, 6.5 nCPM)
- CNPY4: (cell type enhanced, 51.6 nCPM)
- ADAMTS14: (cell type enhanced, 6.5 nCPM)
- FKBP10: (cell type enhanced, 135.6 nCPM)
- INHBA: (cell type enhanced, 64.5 nCPM)
- ADAMTSL2: (cell type enhanced, 135.6 nCPM)
- VGLL3: (cell type enhanced, 122.6 nCPM)
- RCN3: (cell type enhanced, 251.7 nCPM)
- IGFBP6: (cell type enhanced, 632.6 nCPM)
- WNT6: (cell type enhanced, 25.8 nCPM)
- ENSG00000285446: (cell type enhanced, 6.5 nCPM)
- HSPB6: (cell type enhanced, 264.6 nCPM)
- ADRA1B: (cell type enhanced, 116.2 nCPM)
- COX7A1: (cell type enhanced, 167.8 nCPM)
- WFDC1 (WAP four-disulfide core domain 1): (cell type enhanced, 232.4 nCPM)
- PLOD1 (procollagen-lysine,2-oxoglutarate 5-dioxygenase 1): (cell type enhanced, 90.4 nCPM)
- IGFBP7: (cell type enhanced, 7539.2 nCPM)
- PDGFRL: (cell type enhanced, 45.2 nCPM)
- COPZ2: (cell type enhanced, 109.7 nCPM)
- NUDT17 (nudix hydrolase 17): (cell type enhanced, 12.9 nCPM)
- MYLK: (cell type enhanced, 645.5 nCPM)
- MYADM: (cell type enhanced, 361.5 nCPM)
- HSPB2: (cell type enhanced, 6.5 nCPM)
- CES1: (cell type enhanced, 6.5 nCPM)
- TRPC4: (cell type enhanced, 38.7 nCPM)
- NR1H4: (cell type enhanced, 154.9 nCPM)
- PPP1R14A (protein phosphatase 1 regulatory inhibitor subunit 14A): (cell type enhanced, 994.0 nCPM)
- EFEMP2: (cell type enhanced, 148.5 nCPM)
- ENSG00000256646: (cell type enhanced, 6.5 nCPM)
- SCRG1: (cell type enhanced, 45.2 nCPM)
- LOXL4 (lysyl oxidase like 4): (cell type enhanced, 32.3 nCPM)
- HGF: (cell type enhanced, 290.5 nCPM)
- MMP23B: (cell type enhanced, 6.5 nCPM)
- SRPX2: (cell type enhanced, 116.2 nCPM)
- VKORC1: (cell type enhanced, 6.5 nCPM)
- HEYL: (cell type enhanced, 45.2 nCPM)
- ITGA9: (cell type enhanced, 264.6 nCPM)
- MSRB3 (methionine sulfoxide reductase B3): (cell type enhanced, 348.6 nCPM)
- STING1: (cell type enhanced, 6.5 nCPM)
- COL4A1: (cell type enhanced, 987.6 nCPM)
- LASP1: (cell type enhanced, 296.9 nCPM)
- PTGIS: (cell type enhanced, 58.1 nCPM)
- LOXL1: (cell type enhanced, 213.0 nCPM)
- NID1: (cell type enhanced, 335.6 nCPM)
- VIPR1: (cell type enhanced, 64.5 nCPM)
- MATN2: (cell type enhanced, 129.1 nCPM)
- CALD1: (cell type enhanced, 4298.9 nCPM)
- REM1: (cell type enhanced, 6.5 nCPM)
- PLA2G5: (cell type enhanced, 258.2 nCPM)
- TPM2: (cell type enhanced, 2601.3 nCPM)
- LRRC32: (cell type enhanced, 64.5 nCPM)
- EMILIN1: (cell type enhanced, 180.7 nCPM)
- ENG: (cell type enhanced, 264.6 nCPM)
- COL5A1: (cell type enhanced, 542.2 nCPM)
- GLIPR2: (cell type enhanced, 142.0 nCPM)
- GLI2: (cell type enhanced, 64.5 nCPM)
- CCN5: (cell type enhanced, 187.2 nCPM)
- SPARC: (cell type enhanced, 3982.6 nCPM)
- LYRM9: (cell type enhanced, 6.5 nCPM)
- FBN1: (cell type enhanced, 490.6 nCPM)
- COL6A1: (cell type enhanced, 1065.0 nCPM)
- SPON2: (cell type enhanced, 206.6 nCPM)
- LOX: (cell type enhanced, 58.1 nCPM)
- MXRA8: (cell type enhanced, 96.8 nCPM)
- ADAMTS10: (cell type enhanced, 45.2 nCPM)
- FCRL3: (cell type enhanced, 6.5 nCPM)
- S100A13: (cell type enhanced, 935.9 nCPM)
- PPP2CA: (cell type enhanced, 6.5 nCPM)
- THY1: (cell type enhanced, 284.0 nCPM)
- RAMP3: (cell type enhanced, 51.6 nCPM)
- HIC1: (cell type enhanced, 32.3 nCPM)
- THBD: (cell type enhanced, 64.5 nCPM)
- TRPV2: (cell type enhanced, 51.6 nCPM)
- LRFN3: (cell type enhanced, 19.4 nCPM)
- PTPRS: (cell type enhanced, 296.9 nCPM)
- LMCD1: (cell type enhanced, 458.3 nCPM)
- MASP1: (cell type enhanced, 90.4 nCPM)
- CILP: (cell type enhanced, 58.1 nCPM)
- ID3: (cell type enhanced, 38.7 nCPM)
- F2RL2: (cell type enhanced, 6.5 nCPM)
- TIMP1: (cell type enhanced, 3233.9 nCPM)
- ST6GAL2: (cell type enhanced, 58.1 nCPM)
- CAVIN3: (cell type enhanced, 290.5 nCPM)
- HSPG2 (heparan sulfate proteoglycan 2): (cell type enhanced, 213.0 nCPM)
- COL3A1: (cell type enhanced, 3789.0 nCPM)
- KCNK17: (cell type enhanced, 19.4 nCPM)
- PODN: (cell type enhanced, 96.8 nCPM)
- CARD16: (cell type enhanced, 103.3 nCPM)
- COL1A2: (cell type enhanced, 4421.5 nCPM)
- DDAH1: (cell type enhanced, 426.0 nCPM)
- NGF: (cell type enhanced, 129.1 nCPM)
- AGTR1: (cell type enhanced, 200.1 nCPM)
- BGN: (cell type enhanced, 1097.3 nCPM)
- UFSP1: (cell type enhanced, 6.5 nCPM)
- ANGPTL1: (cell type enhanced, 187.2 nCPM)
- RAB33A: (cell type enhanced, 12.9 nCPM)
- PPIC: (cell type enhanced, 238.8 nCPM)
- LGALS1: (cell type enhanced, 6725.9 nCPM)
- FAT4 (FAT atypical cadherin 4): (cell type enhanced, 64.5 nCPM)
- ELN: (cell type enhanced, 568.0 nCPM)
- GPX7: (cell type enhanced, 77.5 nCPM)
- COL12A1: (cell type enhanced, 129.1 nCPM)
- LOXL2: (cell type enhanced, 264.6 nCPM)
- PI16 (peptidase inhibitor 16): (group enriched, 161.4 nCPM)
- PRSS23: (cell type enhanced, 522.8 nCPM)
- OGN: (cell type enhanced, 251.7 nCPM)
- PCDHB12: (cell type enhanced, 6.5 nCPM)
- RSPO3: (cell type enhanced, 25.8 nCPM)
- ANO3: (cell type enhanced, 284.0 nCPM)
- HLX: (cell type enhanced, 25.8 nCPM)
- GATA4: (cell type enhanced, 6.5 nCPM)
- IL17B (interleukin 17B): (cell type enhanced, 6.5 nCPM)
- A3GALT2: (cell type enhanced, 12.9 nCPM)
- DCN: (cell type enhanced, 3014.4 nCPM)
- PLXND1: (cell type enhanced, 58.1 nCPM)
- SNAI1: (cell type enhanced, 45.2 nCPM)
- SYT6 (synaptotagmin 6): (cell type enhanced, 12.9 nCPM)
- CEACAM21: (cell type enhanced, 6.5 nCPM)
- NOTCH3: (cell type enhanced, 96.8 nCPM)
- DPT: (cell type enhanced, 71.0 nCPM)
- WNT10B: (cell type enhanced, 6.5 nCPM)
- C1orf198: (cell type enhanced, 103.3 nCPM)
- INAFM1: (cell type enhanced, 58.1 nCPM)
- EFS: (cell type enhanced, 38.7 nCPM)
- CCN2: (cell type enhanced, 2033.3 nCPM)
- TTC4: (cell type enhanced, 6.5 nCPM)
- PLET1: (cell type enhanced, 19.4 nCPM)
- LGI4: (cell type enhanced, 83.9 nCPM)
- HRH4: (cell type enhanced, 6.5 nCPM)
- ACP5: (cell type enhanced, 58.1 nCPM)
- CCL26: (cell type enhanced, 12.9 nCPM)
- NR2F1: (cell type enhanced, 238.8 nCPM)
- ASPN: (cell type enhanced, 180.7 nCPM)
- RTL8C: (cell type enhanced, 225.9 nCPM)
- LTBP1: (cell type enhanced, 445.4 nCPM)
- ZNF517 (zinc finger protein 517): (cell type enhanced, 12.9 nCPM)
- CORT: (cell type enhanced, 6.5 nCPM)
- FZD8: (cell type enhanced, 19.4 nCPM)
- SERPINE1: (cell type enhanced, 1065.0 nCPM)
- PANO1: (cell type enhanced, 6.5 nCPM)
- GSTM5: (cell type enhanced, 45.2 nCPM)
- PCDH18: (cell type enhanced, 19.4 nCPM)
- ZNF70: (cell type enhanced, 25.8 nCPM)
- TBXA2R: (cell type enhanced, 64.5 nCPM)
- PEX19: (cell type enhanced, 6.5 nCPM)
- FN1: (cell type enhanced, 1658.9 nCPM)
- NEURL1B: (cell type enhanced, 142.0 nCPM)
- FAM180A: (group enriched, 142.0 nCPM)
- ITGBL1: (cell type enhanced, 180.7 nCPM)
- TAGLN: (cell type enhanced, 8894.7 nCPM)
- QSOX1: (cell type enhanced, 574.5 nCPM)
- ZFTA (zinc finger translocation associated): (cell type enhanced, 19.4 nCPM)
- GATA6: (cell type enhanced, 161.4 nCPM)
- MYH13: (cell type enhanced, 6.5 nCPM)
- PDLIM7: (cell type enhanced, 213.0 nCPM)
- HTR7: (cell type enhanced, 45.2 nCPM)
- TCEAL4: (cell type enhanced, 1052.1 nCPM)
- PTH1R: (cell type enhanced, 142.0 nCPM)
- HTRA3 (HtrA serine peptidase 3): (cell type enhanced, 19.4 nCPM)
- HIGD1A: (cell type enhanced, 12.9 nCPM)
- CYP27C1 (cytochrome P450 family 27 subfamily C member 1): (cell type enhanced, 12.9 nCPM)
- NTF3: (cell type enhanced, 109.7 nCPM)
- PCDHB13: (cell type enhanced, 6.5 nCPM)
- HRC: (cell type enhanced, 19.4 nCPM)
- MEGF6: (cell type enhanced, 71.0 nCPM)
- TACR2: (cell type enhanced, 6.5 nCPM)
- LASP1NB: (cell type enhanced, 25.8 nCPM)
- GLP2R: (cell type enhanced, 12.9 nCPM)
- TMEM119: (cell type enhanced, 12.9 nCPM)
- HAUS7: (cell type enhanced, 6.5 nCPM)
- TONSL: (cell type enhanced, 6.5 nCPM)
- BMP10: (cell type enriched, 12.9 nCPM)
- KANK2: (cell type enhanced, 129.1 nCPM)
- RAMP1: (cell type enhanced, 355.0 nCPM)
- ENSG00000264668: (cell type enhanced, 6.5 nCPM)
- FXYD6: (cell type enhanced, 12.9 nCPM)
- DNASE1L3: (cell type enhanced, 116.2 nCPM)
- FMOD (fibromodulin): (cell type enhanced, 109.7 nCPM)
- ZNF284: (cell type enhanced, 6.5 nCPM)
- MARVELD1: (cell type enhanced, 51.6 nCPM)
- COL4A2: (cell type enhanced, 1220.0 nCPM)
- PLAC9: (cell type enhanced, 290.5 nCPM)
- BATF3: (cell type enhanced, 12.9 nCPM)
- COLEC11: (cell type enriched, 813.3 nCPM)
- CNN3: (cell type enhanced, 522.8 nCPM)
- SRPX (sushi repeat containing protein X-linked): (cell type enhanced, 193.6 nCPM)
- SLC39A3: (cell type enhanced, 6.5 nCPM)
- PDZD4: (cell type enhanced, 19.4 nCPM)
- NT5DC2: (cell type enhanced, 77.5 nCPM)
- CNTFR: (cell type enhanced, 38.7 nCPM)
- RPL17-C18orf32: (cell type enhanced, 6.5 nCPM)
- NID2: (cell type enhanced, 58.1 nCPM)
- PRAF2: (cell type enhanced, 64.5 nCPM)
- GPX8: (cell type enhanced, 58.1 nCPM)
- ANGPTL6 (angiopoietin like 6): (cell type enhanced, 19.4 nCPM)
- PCDHB10: (cell type enhanced, 6.5 nCPM)
- KCND1: (cell type enhanced, 6.5 nCPM)
- C7 (complement C7): (cell type enhanced, 761.7 nCPM)
- CCL2: (cell type enhanced, 503.5 nCPM)
- LHX2: (cell type enhanced, 25.8 nCPM)
- ABCF2-H2BK1: (cell type enriched, 6.5 nCPM)
- TNMD: (cell type enhanced, 6.5 nCPM)
- PXDN: (cell type enhanced, 174.3 nCPM)
- RAB34: (cell type enhanced, 142.0 nCPM)
- LRRC15: (cell type enhanced, 6.5 nCPM)
- ABCC12: (cell type enhanced, 6.5 nCPM)
- GEM: (cell type enhanced, 232.4 nCPM)
- COL6A3: (cell type enhanced, 413.1 nCPM)
- NES (nestin): (cell type enhanced, 64.5 nCPM)
- COL5A3: (cell type enhanced, 161.4 nCPM)
- TPM1: (cell type enhanced, 2633.6 nCPM)
- PSMD9: (cell type enhanced, 25.8 nCPM)
- GSTM1: (cell type enhanced, 6.5 nCPM)
- FSTL1: (cell type enhanced, 406.7 nCPM)
- CHSY3: (cell type enhanced, 180.7 nCPM)
- KIF4A: (cell type enhanced, 25.8 nCPM)
- HCFC1R1: (cell type enhanced, 187.2 nCPM)
- IFITM3: (cell type enhanced, 1678.2 nCPM)
- NEXN (nexilin F-actin binding protein): (cell type enhanced, 548.7 nCPM)
- OLFML1: (cell type enhanced, 51.6 nCPM)
- EPO: (cell type enhanced, 6.5 nCPM)
- C1QTNF2: (cell type enhanced, 12.9 nCPM)
- ART4: (cell type enhanced, 77.5 nCPM)
- C1S: (cell type enhanced, 580.9 nCPM)
- SORBS1 (sorbin and SH3 domain containing 1): (cell type enhanced, 884.3 nCPM)
- RBP1: (cell type enhanced, 768.1 nCPM)
- FBLN2: (cell type enhanced, 71.0 nCPM)
- LTBP2: (cell type enhanced, 83.9 nCPM)
- GGT5: (cell type enhanced, 374.4 nCPM)
- CCN1: (cell type enhanced, 1362.0 nCPM)
- EIF3CL: (cell type enhanced, 6.5 nCPM)
- EFEMP1: (cell type enhanced, 393.7 nCPM)
- C1orf216: (cell type enhanced, 19.4 nCPM)
- TMEM240: (cell type enhanced, 19.4 nCPM)
- ALDH1B1: (cell type enhanced, 45.2 nCPM)
- PDGFRB: (cell type enhanced, 103.3 nCPM)
- PROB1: (cell type enhanced, 6.5 nCPM)
- TIMP4: (cell type enhanced, 38.7 nCPM)
- BMP5: (cell type enhanced, 19.4 nCPM)
- ACTA2: (cell type enhanced, 7861.9 nCPM)
- NPY1R: (cell type enhanced, 96.8 nCPM)
- ACOT12 (acyl-CoA thioesterase 12): (cell type enhanced, 12.9 nCPM)
- LIMS2: (cell type enhanced, 90.4 nCPM)
- THBS2 (thrombospondin 2): (cell type enhanced, 303.4 nCPM)
- TIPE3: (cell type enhanced, 25.8 nCPM)
- OLFML3 (olfactomedin like 3): (cell type enhanced, 664.8 nCPM)
- NGFR: (cell type enhanced, 32.3 nCPM)
- EDNRB (endothelin receptor type B): (cell type enhanced, 174.3 nCPM)
- SCARA3 (scavenger receptor class A member 3): (cell type enhanced, 77.5 nCPM)
- GPR176: (cell type enhanced, 109.7 nCPM)
- OIT3 (oncoprotein induced transcript 3): (cell type enhanced, 6.5 nCPM)
- PRDM14: (group enriched, 6.5 nCPM)
- FZD2: (cell type enhanced, 12.9 nCPM)
- ADGRA2: (cell type enhanced, 51.6 nCPM)
- PELO: (group enriched, 6.5 nCPM)
- GRK5: (cell type enhanced, 322.7 nCPM)
- CTHRC1: (cell type enhanced, 277.6 nCPM)
- ENSG00000268361: (cell type enhanced, 12.9 nCPM)
- KLHL26: (cell type enhanced, 19.4 nCPM)
- SLC43A1: (cell type enhanced, 32.3 nCPM)
- CALHM5: (cell type enhanced, 6.5 nCPM)
- EFNB3: (cell type enhanced, 12.9 nCPM)
- CERCAM: (cell type enhanced, 148.5 nCPM)
- MRGPRF: (cell type enhanced, 64.5 nCPM)
- EIF2S3B: (cell type enhanced, 6.5 nCPM)
- CD248 (CD248 molecule): (cell type enhanced, 38.7 nCPM)
- FKBP9: (cell type enhanced, 90.4 nCPM)
- CXCL12: (cell type enhanced, 348.6 nCPM)
- CLEC20A: (cell type enhanced, 25.8 nCPM)
- ULBP3: (cell type enhanced, 6.5 nCPM)
- TGFBI: (cell type enhanced, 335.6 nCPM)
- FBLN1: (cell type enhanced, 400.2 nCPM)
- COL14A1: (cell type enhanced, 529.3 nCPM)
- FREM3 (FRAS1 related extracellular matrix 3): (cell type enhanced, 12.9 nCPM)
- H1-1: (cell type enhanced, 12.9 nCPM)
- RRAS: (cell type enhanced, 129.1 nCPM)
- ITGA1: (cell type enhanced, 367.9 nCPM)
- VIM (vimentin): (cell type enhanced, 3182.2 nCPM)
- FHL1: (cell type enhanced, 367.9 nCPM)
- S1PR3: (cell type enhanced, 25.8 nCPM)
- PRELP: (cell type enhanced, 219.5 nCPM)
- MFAP4: (cell type enhanced, 225.9 nCPM)
- FBLN5: (group enriched, 464.7 nCPM)
- AOC3: (cell type enhanced, 77.5 nCPM)
- MYH10 (myosin heavy chain 10): (cell type enhanced, 387.3 nCPM)
- NALF2: (cell type enhanced, 6.5 nCPM)
- P3H4: (cell type enhanced, 58.1 nCPM)
- FCN2: (group enriched, 38.7 nCPM)
- ABHD14A-ACY1: (cell type enhanced, 6.5 nCPM)
- CPHXL: (cell type enhanced, 6.5 nCPM)
- COLEC10: (cell type enhanced, 83.9 nCPM)
- EPHA3: (cell type enhanced, 77.5 nCPM)
- CSKMT: (cell type enhanced, 77.5 nCPM)
- CAV1: (cell type enhanced, 555.1 nCPM)
- CAVIN1: (cell type enhanced, 568.0 nCPM)
- CPSF4L: (cell type enhanced, 6.5 nCPM)
- CFH: (cell type enhanced, 51.6 nCPM)
- ADAMTS2: (cell type enhanced, 606.8 nCPM)
- KDELR3: (cell type enhanced, 154.9 nCPM)
- AEBP1: (cell type enhanced, 167.8 nCPM)
- TGFB1I1: (cell type enhanced, 200.1 nCPM)
- SUSD2: (cell type enhanced, 51.6 nCPM)
- THBS1: (cell type enhanced, 316.3 nCPM)
- PDGFRA: (group enriched, 154.9 nCPM)
- SSC5D: (cell type enhanced, 51.6 nCPM)
- NME2: (cell type enhanced, 38.7 nCPM)
- DENND2A: (cell type enhanced, 219.5 nCPM)
